Organism: Homo sapiens
Source: CellMarker 2.0
Tissue: Undefined
Condition: Head And Neck Squamous Cell Carcinoma

Marker genes (1):
- CD44 (CD44 molecule (IN blood group)): experiment (PMID 23437366)

Cell type: Cancer stem-like cell, Undefined, Head And Neck Squamous Cell Carcinoma
Papers: CD44 staining of cancer stem-like cells is influenced by down-regulation of CD44 variant isoforms and up-regulation of the standard CD44 isoform in the population of cells that have undergone epithelial-to-mesenchymal transition. PloS one 2013 (PMID 23437366)
